Organism: Danio rerio
Source: Gene Ontology annotations
Aspect: molecular function
Evidence codes: IBA biological aspect of ancestor; IEA electronic annotation

Genes annotated directly (1):
- dglucy: enables, IEA; IBA

GO term: D-glutamate cyclase activity
Catalysis of the reaction: D-glutamate = 5-oxo-D-proline + H2O.
Identifier: GO:0047820
Parent terms: is a cyclase activity; is a hydro-lyase activity
